Neuroma, Acoustic
Homo sapiens, Harmonizome dataset HuGE Navigator Gene-Phenotype Associations

Set type: phenotype
Association: gene-phenotype associations by automated GWAS curation
Measurement: genetic association by text-mining

Genes (50):
- CYP2E1 (cytochrome P450 family 2 subfamily E member 1)
- NBN (nibrin)
- CDKN2A (cyclin dependent kinase inhibitor 2A)
- NF2 (NF2, moesin-ezrin-radixin like (MERLIN) tumor suppressor)
- SULT1A1 (sulfotransferase family 1A member 1)
- APEX1 (apurinic/apyrimidinic endodeoxyribonuclease 1)
- ERCC4 (ERCC excision repair 4, endonuclease catalytic subunit)
- CHEK1 (checkpoint kinase 1)
- CCND1 (cyclin D1)
- KRAS (KRas proto-oncogene, GTPase)
- EPHX1 (epoxide hydrolase 1)
- CYP1A1 (cytochrome P450 family 1 subfamily A member 1)
- MUTYH (mutY DNA glycosylase)
- BRIP1 (BRCA1 interacting DNA helicase 1)
- MSH2 (mutS homolog 2)
- GSTM3 (glutathione S-transferase mu 3)
- LIG4 (DNA ligase 4)
- POLB (DNA polymerase beta)
- PTEN (phosphatase and tensin homolog)
- CDKN1A (cyclin dependent kinase inhibitor 1A)
- EGFR (epidermal growth factor receptor)
- MDM2 (MDM2 proto-oncogene)
- CASP8 (caspase 8)
- XPC (XPC complex subunit, DNA damage recognition and repair factor)
- XRCC2 (X-ray repair cross complementing 2)
- TP53 (tumor protein p53)
- ZNF350 (zinc finger protein 350)
- MGMT (O-6-methylguanine-DNA methyltransferase)
- XRCC4 (X-ray repair cross complementing 4)
- PARP1 (poly(ADP-ribose) polymerase 1)
- NQO1 (NAD(P)H quinone dehydrogenase 1)
- BRAF (B-Raf proto-oncogene, serine/threonine kinase)
- CHEK2 (checkpoint kinase 2)
- PCNA (proliferating cell nuclear antigen)
- ERCC5 (ERCC excision repair 5, endonuclease)
- OGG1 (8-oxoguanine DNA glycosylase)
- RAD51 (RAD51 recombinase)
- CYP1B1 (cytochrome P450 family 1 subfamily B member 1)
- GSTM1 (glutathione S-transferase mu 1)
- CCNH (cyclin H)
- ERCC2 (ERCC excision repair 2, TFIIH core complex helicase subunit)
- XRCC1 (X-ray repair cross complementing 1)
- GSTT1 (glutathione S-transferase theta 1)
- LIG1 (DNA ligase 1)
- BICRA (BRD4 interacting chromatin remodeling complex associated protein)
- RAD23B (RAD23 nucleotide excision repair protein B)
- RAD52 (RAD52 DNA repair protein)
- GSTP1 (glutathione S-transferase pi 1)
- XRCC3 (X-ray repair cross complementing 3)
- PIK3CA (phosphatidylinositol-4,5-bisphosphate 3-kinase catalytic subunit alpha)
